Organism: Mus musculus
Source: MSigDB 2026.2.Mm, Mammalian Phenotype Ontology

Members (60):
- Acp5 (acid phosphatase 5, tartrate resistant)
- Aktip (AKT interacting protein)
- Apaf1 (apoptotic peptidase activating factor 1)
- Bmper (BMP-binding endothelial regulator)
- Cbfb (core binding factor beta)
- Cep57 (centrosomal protein 57)
- Chrd (chordin)
- Cilk1 (ciliogenesis associated kinase 1)
- Clec3b (C-type lectin domain family 3, member b)
- Col2a1 (collagen, type II, alpha 1)
- Dchs1 (dachsous cadherin related 1)
- Dll3 (delta like canonical Notch ligand 3)
- Eif2ak3 (eukaryotic translation initiation factor 2 alpha kinase 3)
- Etl4 (enhancer trap locus 4)
- Fat4 (FAT atypical cadherin 4)
- Fgfr3 (fibroblast growth factor receptor 3)
- Fkbp8 (FK506 binding protein 8)
- Fosl2 (fos-like antigen 2)
- Foxc1 (forkhead box C1)
- Foxc2 (forkhead box C2)
- Gt(ROSA)26Sor (gene trap ROSA 26, Philippe Soriano)
- Hes7 (hes family bHLH transcription factor 7)
- Hspg2 (perlecan (heparan sulfate proteoglycan 2))
- Lasp1 (LIM and SH3 protein 1)
- Lfng (LFNG O-fucosylpeptide 3-beta-N-acetylglucosaminyltransferase)
- Lmx1a (LIM homeobox transcription factor 1 alpha)
- Loxl3 (lysyl oxidase-like 3)
- Lrp6 (low density lipoprotein receptor-related protein 6)
- Meox1 (mesenchyme homeobox 1)
- Mesp2 (mesoderm posterior 2)
- Mycn (Mycn proto-oncogene, bHLH transcription factor)
- Nell1 (NEL-like 1)
- Nkx3-2 (NK3 homeobox 2)
- Nog (noggin)
- Nppc (natriuretic peptide type C)
- Npr3 (natriuretic peptide receptor 3)
- Pax1 (paired box 1)
- Pdgfc (platelet-derived growth factor, C polypeptide)
- Pds5b (PDS5 cohesin associated factor B)
- Pkd1 (polycystin 1, transient receptor potential channel interacting)
- Prickle1 (prickle planar cell polarity protein 1)
- Psen1 (presenilin 1)
- Qrfpr (pyroglutamylated RFamide peptide receptor)
- Rab23 (RAB23, member RAS oncogene family)
- Rai1 (retinoic acid induced 1)
- Ror2 (receptor tyrosine kinase-like orphan receptor 2)
- Rpl10a (ribosomal protein L10A)
- Rpl38 (ribosomal protein L38)
- Sfrp2 (secreted frizzled-related protein 2)
- Suz12 (SUZ12 polycomb repressive complex 2 subunit)
- T (brachyury, T-box transcription factor T)
- Tbx18 (T-box18)
- Tbx6 (T-box 6)
- Tgfb2 (transforming growth factor, beta 2)
- Thra (thyroid hormone receptor alpha)
- Traf4 (TNF receptor associated factor 4)
- Trpm6 (transient receptor potential cation channel, subfamily M, member 6)
- Tulp3 (TUB like protein 3)
- Twsg1 (twisted gastrulation BMP signaling modulator 1)
- Vangl2 (VANGL planar cell polarity 2)

Gene set: MP_ABNORMAL_VERTEBRAE_DEVELOPMENT
anomalous formation of the vertebrae from the sclerotome
Exact source: MP:0005225
